Organism: Homo sapiens
Source: MSigDB 2026.2.Hs, Human Phenotype Ontology

Members (92):
ADNP, AFF3, AHDC1, AIP, ANK3, ATG7, ATXN7, CABP4, CACNA1B, CACNA2D1, CAMK2B, CDKL5, CERT1, CHCHD2, CHRNA2, CHRNA4, CHRNB2, CNBP, CRELD1, CRH, CTSH, DEPDC5, DHX30, DNAJC6, DNMT1,
EEF1A2, EPG5, FOXG1, FTL, FXN, GABBR2, GNB2, GPR101, GRIN1, H4C5, HCRT, HLA-DQB1, HLA-DRB1, HNRNPK, HTRA2, HTT, ITPR1, KCNT1, KDM6B, KIF15, LGI1, LRRK2, MBD5, MECP2, MFN2,
MOG, MSL2, MTFMT, MYT1L, NEFL, NEXMIF, NTNG2, P2RY11, PARK7, PDE2A, PGAP3, PINK1, PODXL, PRKN, PTPA, PTRHD1, PUS7, RAB32, RAB3A, RHOBTB2, RNU2-2, SHANK3, SLC25A13, SMO, SNCA,
SPOUT1, SPTAN1, SPTBN1, SYNJ1, TFAP2B, TM2D3, TNFSF4, TRANK1, TRAPPC9, UCHL1, VPS13A, VPS13C, WDR83OS, ZBTB18, ZEB2, ZFX, ZNF365

Set: HP_PARASOMNIA
Parasomnia. A clinically observable or self-reported abnormal behavior, experience, or physiological event that occurs in association with sleep, specific sleep stages, or sleep-wake transitions. [PMID:22965264, PMID:35956054, PMID:40132982]
Exact source: HP:0025234
